Organism: Rattus norvegicus
Source: Gene Ontology annotations
Aspect: cellular component
Evidence codes: IBA biological aspect of ancestor; IEA electronic annotation; ISO sequence orthology

Genes annotated directly (1):
- Pop1: part of, IEA; IBA; ISO

Genes annotated directly: part of, ISO (4):
Pop4, Rpp14, Rpp21, Rpp40

Genes annotated directly: part of, IEA; ISO (5):
Rpp38, Pop7, Rpp30, Rpp25, Pop5

GO term: nucleolar ribonuclease P complex
A ribonuclease P complex located in the nucleolus of a eukaryotic cell, where it catalyzes the 5' endonucleolytic cleavage of precursor tRNAs to yield mature tRNAs. Eukaryotic nucleolar ribonuclease P complexes generally contain a single RNA molecule that is necessary but not sufficient for catalysis, and several protein molecules.
Identifier: GO:0005655
Synonyms: nucleolar RNase P complex
Parent terms: is a multimeric ribonuclease P complex; is a nuclear protein-containing complex; part of nucleolus
